# cellular response to nutrient levels (GO:0031669)

Organism: Rattus norvegicus
Source: miEAA, GO Annotations indirect mature

microRNAs (1):
- rno-miR-221-5p
